GO term: negative regulation of viral life cycle
Species: Sus scrofa
Database: Gene Ontology annotations
Description: Any process that stops, prevents or reduces the frequency, rate or extent of viral life cycle.
Identifier: GO:1903901
Synonyms: down regulation of viral life cycle; down-regulation of viral life cycle; downregulation of viral life cycle
Parent terms: is a negative regulation of viral process; is a regulation of viral life cycle
Regulates: negatively regulates viral life cycle
Child terms with annotated genes: negative regulation of intracellular transport of viral material (2)
Aspect: biological process
Evidence codes: IEA electronic annotation; IMP mutant phenotype

Genes annotated directly (4):
- ARK2N (arkadia (RNF111) N-terminal like PKA signaling regulator 2N): involved in, IEA
- HMOX1 (heme oxygenase 1): involved in, IMP PMID:25086213; IEA
- HMOX2 (heme oxygenase 2): involved in, IEA
- PPIA (peptidylprolyl isomerase A): involved in, IEA

Further genes annotated to more specific terms (2):
TRIM15, MX1
